Organism: Nakaseomyces glabratus CBS 138
Source: Gene Ontology annotations
Aspect: molecular function
Evidence codes: IEA electronic annotation

Genes annotated directly (1):
- YCA1: enables, IEA

GO term: cysteine-type endopeptidase activity
Catalysis of the hydrolysis of internal, alpha-peptide bonds in a polypeptide chain by a mechanism in which the sulfhydryl group of a cysteine residue at the active center acts as a nucleophile.
Identifier: GO:0004197
Synonyms: thiol endopeptidase activity
Parent terms: is a endopeptidase activity; is a cysteine-type peptidase activity
